# vitreous humor

Organism: Homo sapiens
Source: Enrichr library Tissue Protein Expression from ProteomicsDB
Set type: proteins with high abundance in a cell line or tissue by mass spectrometry
Resource: https://www.proteomicsdb.org/

Genes (301):
PCCA, HPRT1, HSPA12A, CA3, DPYSL3, RNASE3, BRCC3, ZMYM4, MFAP5, LEFTY2, FABP4, RALY, THYN1, PBLD, ITGAX, FOLR2, WAS, DGLUCY, DCDC1, TNS2, IL11, NUDT17, NCKAP1L, CRMP1, RNF170,
MATN2, HSPB7, CD36, ABCB5, ITGA2B, LMCD1, CNN3, GPD1L, HLA-DRB3, MAOB, NFKB1, LIMS2, EFEMP2, ZFP36L1, PGM5, ZNF33B, KCNAB2, ARL2BP, ELMO2, CYRIA, NUDT10, ARF5, PDLIM4, CD34, SCRN2,
SPTB, LCMT1, EML1, GNAO1, DYRK2, SELP, PECAM1, IFT27, NCKAP1, TCEAL5, SRP14, BGN, GYS2, ALOX5, USP45, PPM1A, GDPGP1, RGN, TTC7B, VWF, TMOD1, MECP2, ACSS1, CLYBL, FCER1G,
HLA-DPB1, DPT, HVCN1, COL14A1, LRRC71, PLSCR4, HSD17B8, VWA5A, LZIC, ZNF169, RABEP1, GGT5, CALHM2, PRKAR2B, CTHRC1, TLN2, PLIN4, AMPD3, IBA57, TMT1A, CHIT1, JAM2, GIMAP1, PHYHD1, ARGLU1,
TBCEL, VPS41, LPP, SESTD1, MAPK12, NTAN1, UBN1, SGCD, HNMT, WASHC3, PRPF40B, RBMXL1, STARD10, PTGIS, HSPB6, GNB2, SNCA, CD53, GEM, HPGDS, RENBP, CNRIP1, CPA3, PLA2G4A, TGFB1I1,
CRADD, HLA-DRB4, RGL1, GIMAP7, HYI, MPI, SLC25A21, HLA-DRB1, GNB4, GYG1, SSPN, NOP10, ECHDC3, OR1M1, IGLL5, CDH5, CES1, NISCH, SYNPO2, FBXO6, GGPS1, NUBP1, GPX7, MAP1LC3A, OGN,
CLC, TPM1, RASA4B, NRIP2, NCALD, NES, HLA-DPA1, CYGB, PRKRA, NME3, IKBKB, ARHGEF9, AHSP, DEPTOR, PDE3A, GLUD1, PCCB, GNG2, LDB3, REM1, MRI1, HM13, RBP5, ASPN, PDE2A,
GIMAP4, DELE1, EVL, S100A12, TIPE3, HAAO, NHLRC3, COMMD7, GBP7, SCLY, PODN, GMFG, VPS4A, NPL, POLR2F, PDK3, GZMA, CD5L, HMGN5, HP1BP3, CLIC2, PPP1R21, PRUNE1, ITGA9, DPYD,
FBXL8, CAPN5, NCF1, PCTP, CSRP2, GOLGA4, ALDH6A1, HLA-DQB1, IFI16, KANK3, RBBP9, NPM2, HNRNPC, WDR11, CYP27A1, TRADD, NCF4, INPP5A, SDSL, DVL3, SRSF5, GANC, NOS3, RAB3IL1, SERPINB9,
LRFN2, CACNA2D2, ALOX5AP, GASK1B, CRELD1, MOB2, MPP1, METTL26, VPS18, RAB30, RBMX, PRKG1, DGUOK, CMA1, TFAP2E, SORBS3, AKAP13, UMODL1, OLFML1, VPS26B, PRR14L, ANK3, FKBP7, PTPRC, HBG2,
HCLS1, CA5B, ITGB3, AQP7, GLYR1, DCAF8, CHTOP, CNN1, GSTM5, AASS, HBG1, LMNA, GIMAP5, FHL3, SEPHS2, DCN, RNASE2, CHKB, SELENOW, FCSK, LZTFL1, KCTD12, AOC3, TG, FBP2,
ADH1B, HLA-DRA, CCDC93, ENTPD1, CPN2, PLCL1, TNS1, PLN, PDLIM3, STAT4, CLDN10, SLC4A1, TCEAL6, FGL2, GRIPAP1, F9, NMRAL1, HOPX, SCYL1, FBLN5, FARP1, HK3, MOXD1, FCGRT, TPPP3,
UTS2
